Organism: Drosophila melanogaster
Source: FlyBase gene groups

Members (3):
- SNF4Agamma (SNF4/AMP-activated protein kinase gamma subunit)
- alc (alicorn)
- AMPKalpha (AMP-activated protein kinase alpha subunit)

Gene group: Ampk complex (AMPK-C)
Identifier: FBgg0002066
